Gene set: PMC6145927-41467 2018 5729 MOESM6 ESM.xlsx-Breast Phenotype Genesets-CHARAFE BREAST CANCER BASAL VS MESENCHYMAL UP
Species: Homo sapiens
Database: Enrichr library Rummagene signatures
Study: PMC6145927
Set type: gene sets mined from supplementary tables of open-access papers
Resource: https://rummagene.com/

Labelled up (113):
LIMK2, SPINT2, NHSL3, KLK6, OSER1, SPINT1, DSG3, SUSD6, LITAF, GRAMD2A, DUSP16, EPN3, SERPINA3, KCNK1, PROM2, DRAM2, FXYD3, KRT15, MBNL3, RHOD, APRT, TACSTD2, SCNN1A, PRRG4, ELF3,
CBLC, ELF1, MYO5B, CDH3, MARVELD2, CDH1, CLCA2, EMC10, GAREM1, ENTPD2, ITPA, ZFP36, LCN2, DMAC1, RNF144B, BSPRY, MAL2, STEAP4, IRF6, COX5B, ITGB6, PRSS8, CDS1, SYTL1, MACC1,
KIAA0040, OVOL2, OVOL1, AKR1B15, MUC1, TMEM87A, TMEM134, RAB25, TC2N, ADGRF1, FGFBP1, LAD1, GJB3, KLK5, SKIC8, PPP1R14C, RNF43, HOOK2, SLC11A2, KRT16, TRIM29, PTPN6, ESRP1, S100A14, PRR15L,
MPZL3, EPHA1, TLCD1, DMKN, PKP3, CDC50B, KRT5, ELMO3, ACSL1, MAF, EPB41L4A, GRHL2, SETD6, RBL2, ESRP2, SLC49A4, GSN, CCNL1, ATP1A1, ST14, SH3YL1, TSC22D3, RNF39, FOSB, BLNK,
S100A8, CD24, PDZK1IP1, SERPINB5, F11R, MPP7, SSH3, AKR1B10, PPL, TSTD1, EHF, SLPI, RTKN
